Organism: Mus musculus
Source: miEAA, miRWalk GO mature

microRNAs (2):
- mmu-miR-124-3p
- mmu-miR-26a-5p

microRNA set: GO0033179 proton transporting v type atpase v0 domain
